Organism: Homo sapiens
Source: miEAA, miRTarBase mature

microRNAs (83):
- hsa-miR-509-3-5p
- hsa-miR-590-3p
- hsa-miR-4526
- hsa-miR-6829-3p
- hsa-miR-411-5p
- hsa-miR-1915-3p
- hsa-miR-4478
- hsa-miR-6808-5p
- hsa-miR-665
- hsa-miR-3136-5p
- hsa-miR-30c-2-3p
- hsa-miR-7160-5p
- hsa-miR-6890-3p
- hsa-miR-5192
- hsa-miR-5010-3p
- hsa-miR-6780a-5p
- hsa-miR-4418
- hsa-miR-3118
- hsa-miR-6890-5p
- hsa-miR-3121-5p
- hsa-miR-193b-5p
- hsa-miR-4726-3p
- hsa-miR-1273h-5p
- hsa-miR-548o-3p
- hsa-miR-887-5p
- hsa-miR-940
- hsa-miR-4703-3p
- hsa-miR-7156-3p
- hsa-miR-149-3p
- hsa-miR-888-3p
- hsa-miR-890
- hsa-miR-6855-3p
- hsa-miR-30c-1-3p
- hsa-miR-3929
- hsa-miR-6736-3p
- hsa-miR-6747-3p
- hsa-miR-1184
- hsa-miR-4722-5p
- hsa-miR-6791-3p
- hsa-miR-4439
- hsa-miR-6125
- hsa-miR-3680-5p
- hsa-miR-6840-3p
- hsa-miR-6884-5p
- hsa-miR-4775
- hsa-miR-450b-5p
- hsa-miR-1304-3p
- hsa-miR-3170
- hsa-miR-1306-5p
- hsa-miR-6883-5p
- hsa-miR-6788-5p
- hsa-miR-6855-5p
- hsa-miR-7106-5p
- hsa-miR-3689b-3p
- hsa-miR-2113
- hsa-miR-6799-5p
- hsa-miR-30b-3p
- hsa-miR-509-5p
- hsa-miR-5690
- hsa-miR-4714-3p
- hsa-miR-6750-3p
- hsa-miR-485-5p
- hsa-miR-6857-3p
- hsa-miR-4728-5p
- hsa-miR-4735-5p
- hsa-miR-6893-5p
- hsa-miR-1976
- hsa-miR-1323
- hsa-miR-6779-5p
- hsa-miR-6785-5p
- hsa-miR-6764-5p
- hsa-miR-3660
- hsa-miR-3689c
- hsa-miR-6832-5p
- hsa-miR-4513
- hsa-miR-4768-3p
- hsa-miR-1244
- hsa-miR-1827
- hsa-miR-4649-3p
- hsa-miR-134-5p
- hsa-miR-3689a-3p
- hsa-miR-4722-3p
- hsa-miR-6727-3p

microRNA set: SLC25A45
